Organism: Homo sapiens
Source: Harmonizome dataset Pathway Commons Protein-Protein Interactions
Set type: interacting protein
Association: protein-protein associations from low-throughput or high-throughput protein-protein interaction data
Measurement: association by data aggregation

Genes (88):
- PPP1R11 (protein phosphatase 1 regulatory inhibitor subunit 11)
- TSC1 (TSC complex subunit 1)
- ONECUT1 (one cut homeobox 1)
- PPP1R9B (protein phosphatase 1 regulatory subunit 9B)
- SHOC2 (SHOC2 leucine rich repeat scaffold protein)
- HSP90AA1 (heat shock protein 90 alpha family class A member 1)
- TPRN (taperin)
- TAF9 (TATA-box binding protein associated factor 9)
- PPP1R2 (protein phosphatase 1 regulatory inhibitor subunit 2)
- WDR82 (WD repeat domain 82)
- RPAP3 (RNA polymerase II associated protein 3)
- PPP1R7 (protein phosphatase 1 regulatory subunit 7)
- TRRAP (transformation/transcription domain associated protein)
- PPP3CB (protein phosphatase 3 catalytic subunit beta)
- URI1 (URI1 prefoldin like chaperone)
- RUVBL2 (RuvB like AAA ATPase 2)
- RIF1 (replication timing regulatory factor 1)
- FBL (fibrillarin rRNA 2'-O-methyltransferase)
- PPP1CC (protein phosphatase 1 catalytic subunit gamma)
- HNF4A (hepatocyte nuclear factor 4 alpha)
- TSC22D4 (TSC22 domain family member 4)
- ETV7 (ETS variant transcription factor 7)
- LLGL1 (LLGL scribble cell polarity complex component 1)
- RPTOR (regulatory associated protein of MTOR complex 1)
- UXT (ubiquitously expressed prefoldin like chaperone)
- MKI67 (marker of proliferation Ki-67)
- PHGDH (phosphoglycerate dehydrogenase)
- RRP1B (ribosomal RNA processing 1B)
- SCRIB (scribble planar cell polarity protein)
- TOX4 (TOX high mobility group box family member 4)
- TTI1 (TELO2 interacting protein 1)
- CDCA2 (cell division cycle associated 2)
- PRPS1 (phosphoribosyl pyrophosphate synthetase 1)
- PPP1R10 (protein phosphatase 1 regulatory subunit 10)
- PFDN2 (prefoldin subunit 2)
- YLPM1 (YLP motif containing 1)
- UBC (ubiquitin C)
- CACYBP (calcyclin binding protein)
- TTI2 (TELO2 interacting protein 2)
- PALM2AKAP2 (PALM2 and AKAP2 fusion)
- PPP1R13B (protein phosphatase 1 regulatory subunit 13B)
- PRKDC (protein kinase, DNA-activated, catalytic subunit)
- CCDC85C (coiled-coil domain containing 85C)
- HSPA1B (heat shock protein family A (Hsp70) member 1B)
- DNAAF10 (dynein axonemal assembly factor 10)
- PPP1R18 (protein phosphatase 1 regulatory subunit 18)
- TELO2 (telomere maintenance 2)
- NUFIP1 (nuclear FMR1 interacting protein 1)
- CNST (consortin, connexin sorting protein)
- MAPK6 (mitogen-activated protein kinase 6)
- PPP1CB (protein phosphatase 1 catalytic subunit beta)
- NOP56 (NOP56 ribonucleoprotein)
- ADISSP (adipose secreted signaling protein)
- PFDN6 (prefoldin subunit 6)
- GPN1 (GPN-loop GTPase 1)
- ZFYVE9 (zinc finger FYVE-type containing 9)
- ERBIN (erbb2 interacting protein)
- PRKCZ (protein kinase C zeta)
- ZNHIT2 (zinc finger HIT-type containing 2)
- SUGT1 (SGT1 assembly cochaperone of MIS12 kinetochore complex)
- MAP3K3 (mitogen-activated protein kinase kinase kinase 3)
- NUP50 (nucleoporin 50)
- PPP1CA (protein phosphatase 1 catalytic subunit alpha)
- PPP1R8 (protein phosphatase 1 regulatory subunit 8)
- PARD6A (par-6 family cell polarity regulator alpha)
- CCDC85B (coiled-coil domain containing 85B)
- KIF18A (kinesin family member 18A)
- CDC42 (cell division cycle 42)
- POLR2E (RNA polymerase II, I and III subunit E)
- NOP58 (NOP58 ribonucleoprotein)
- PARD3 (par-3 family cell polarity regulator)
- PRKCI (protein kinase C iota)
- CA4 (carbonic anhydrase 4)
- RUVBL1 (RuvB like AAA ATPase 1)
- RPAP2 (RNA polymerase II associated protein 2)
- MTOR (mechanistic target of rapamycin kinase)
- TP53BP2 (tumor protein p53 binding protein 2)
- LMTK2 (lemur tail kinase 2)
- ZNHIT6 (zinc finger HIT-type containing 6)
- PARD6B (par-6 family cell polarity regulator beta)
- USP19 (ubiquitin specific peptidase 19)
- HNF1A (HNF1 homeobox A)
- HSP90AB1 (heat shock protein 90 alpha family class B member 1)
- DPCD (deleted in primary ciliary dyskinesia homolog (mouse))
- PPP1R13L (protein phosphatase 1 regulatory subunit 13 like)
- LLGL2 (LLGL scribble cell polarity complex component 2)
- PPP1R9A (protein phosphatase 1 regulatory subunit 9A)
- PDRG1 (p53 and DNA damage regulated 1)

Gene list: PIH1D1
PIH1 domain containing 1.  (NCBI Entrez Gene Database, 55011)
Link: http://www.ncbi.nlm.nih.gov/gene/55011
